Organism: Mus musculus
Source: miEAA, GO Annotations indirect mature

microRNAs (40):
mmu-miR-1a-3p, mmu-miR-696, mmu-miR-340-5p, mmu-miR-23b-3p, mmu-miR-1896, mmu-miR-3064-5p, mmu-miR-1894-3p, mmu-miR-329-3p, mmu-miR-7b-5p, mmu-miR-129-2-3p, mmu-miR-1981-5p, mmu-miR-17-5p, mmu-miR-129-5p, mmu-miR-34b-5p, mmu-miR-149-5p, mmu-miR-342-3p, mmu-miR-466l-5p, mmu-miR-875-3p, mmu-miR-129-1-3p, mmu-miR-124-3p, mmu-miR-324-3p, mmu-miR-1971, mmu-miR-590-3p, mmu-miR-425-5p, mmu-miR-3071-5p,
mmu-miR-5119, mmu-miR-145a-5p, mmu-miR-362-3p, mmu-miR-466i-5p, mmu-miR-539-5p, mmu-miR-26a-5p, mmu-miR-363-5p, mmu-miR-223-3p, mmu-miR-501-5p, mmu-miR-3085-3p, mmu-miR-466d-5p, mmu-miR-19b-3p, mmu-miR-136-5p, mmu-miR-466k, mmu-miR-5107-5p

microRNA set: striated muscle thin filament (GO:0005865)
